# absent amacrine cells

Organism: Mus musculus
Source: Mouse Genome Informatics, Mammalian Phenotype annotations of single-gene genotypes

absence of the amacrine cells, which constitute one of the three types of interneurons found in the inner nuclear layer of the mature retina; they integrate, modulate, and interpose a temporal domain in the visual message presented to the retinal ganglion cells, with which they synapse in the inner plexiform layer

Genes whose perturbation gives this phenotype (3):
- Gdf11 (growth differentiation factor 11): Gdf11<tm1Clf>/Gdf11<tm1Clf> PMID:15976303
- Ptf1a (pancreas specific transcription factor, 1a): Ptf1a<tm1.1(cre)Cvw>/Ptf1a<tm1.1(cre)Cvw> PMID:17075007
- Rorb (RAR-related orphan receptor beta): Rorb<tm1.1Df>/Rorb<tm1.1Df> PMID:23652001; Rorb<tm1Mba>/Rorb<tm1Mba> PMID:25296752

Identifier: MP:0006095
Synonyms: absent amacrine neuron
Parent terms: is a decreased amacrine cell number
